microRNA set: cellular response to electrical stimulus (GO:0071257)
Species: Homo sapiens
Database: miEAA, GO Annotations indirect mature

microRNAs (259):
hsa-miR-103a-3p hsa-miR-105-5p hsa-miR-106a-3p hsa-miR-106a-5p hsa-miR-106b-3p hsa-miR-106b-5p hsa-miR-107 hsa-miR-10a-5p hsa-miR-10b-5p hsa-miR-1237-5p hsa-miR-124-3p hsa-miR-1247-3p hsa-miR-1250-3p hsa-miR-125a-5p hsa-miR-125b-5p hsa-miR-1270 hsa-miR-128-1-5p hsa-miR-128-2-5p hsa-miR-128-3p hsa-miR-1287-5p hsa-miR-129-5p hsa-miR-130a-3p hsa-miR-130a-5p hsa-miR-130b-3p hsa-miR-138-2-3p
hsa-miR-141-3p hsa-miR-142-5p hsa-miR-144-3p hsa-miR-149-3p hsa-miR-152-3p hsa-miR-153-3p hsa-miR-155-3p hsa-miR-155-5p hsa-miR-17-3p hsa-miR-17-5p hsa-miR-181a-5p hsa-miR-181b-5p hsa-miR-181c-5p hsa-miR-182-5p hsa-miR-183-5p hsa-miR-18a-5p hsa-miR-1908-5p hsa-miR-190a-3p hsa-miR-190b-5p hsa-miR-193a-3p hsa-miR-193b-3p hsa-miR-19a-3p hsa-miR-19b-3p hsa-miR-200a-3p hsa-miR-200a-5p
hsa-miR-200c-3p hsa-miR-200c-5p hsa-miR-205-5p hsa-miR-20a-3p hsa-miR-20a-5p hsa-miR-20b-5p hsa-miR-21-3p hsa-miR-21-5p hsa-miR-214-3p hsa-miR-216a-5p hsa-miR-216b-3p hsa-miR-217-5p hsa-miR-22-3p hsa-miR-221-3p hsa-miR-222-3p hsa-miR-2277-5p hsa-miR-23a-3p hsa-miR-23b-3p hsa-miR-25-3p hsa-miR-26a-1-3p hsa-miR-26a-2-3p hsa-miR-26a-5p hsa-miR-26b-5p hsa-miR-297 hsa-miR-29a-3p
hsa-miR-29a-5p hsa-miR-29b-3p hsa-miR-29c-3p hsa-miR-301a-3p hsa-miR-301a-5p hsa-miR-301b-3p hsa-miR-302a-3p hsa-miR-302a-5p hsa-miR-302b-3p hsa-miR-302c-3p hsa-miR-302d-3p hsa-miR-302e hsa-miR-3144-3p hsa-miR-3149 hsa-miR-3180 hsa-miR-3180-3p hsa-miR-3196 hsa-miR-32-5p hsa-miR-3201 hsa-miR-320a-3p hsa-miR-324-5p hsa-miR-329-3p hsa-miR-335-5p hsa-miR-345-3p hsa-miR-34a-3p
hsa-miR-34a-5p hsa-miR-34c-5p hsa-miR-3609 hsa-miR-3616-3p hsa-miR-3617-5p hsa-miR-362-3p hsa-miR-3652 hsa-miR-3658 hsa-miR-3671 hsa-miR-370-5p hsa-miR-372-3p hsa-miR-373-3p hsa-miR-376a-5p hsa-miR-377-3p hsa-miR-378a-3p hsa-miR-378b hsa-miR-378c hsa-miR-378d hsa-miR-378e hsa-miR-378f hsa-miR-378h hsa-miR-378i hsa-miR-382-5p hsa-miR-3943 hsa-miR-410-3p
hsa-miR-421 hsa-miR-422a hsa-miR-425-5p hsa-miR-4251 hsa-miR-4272 hsa-miR-429 hsa-miR-4307 hsa-miR-4319 hsa-miR-4323 hsa-miR-4324 hsa-miR-4328 hsa-miR-4422 hsa-miR-4430 hsa-miR-4434 hsa-miR-4436b-3p hsa-miR-4467 hsa-miR-4488 hsa-miR-449a hsa-miR-449b-5p hsa-miR-4505 hsa-miR-4516 hsa-miR-452-5p hsa-miR-4531 hsa-miR-4632-5p hsa-miR-4638-3p
hsa-miR-4653-3p hsa-miR-4660 hsa-miR-4668-5p hsa-miR-4676-3p hsa-miR-4683 hsa-miR-4690-5p hsa-miR-4693-5p hsa-miR-4697-5p hsa-miR-4716-3p hsa-miR-4719 hsa-miR-4723-5p hsa-miR-4728-5p hsa-miR-4732-3p hsa-miR-4742-5p hsa-miR-4752 hsa-miR-4791 hsa-miR-4796-3p hsa-miR-4802-3p hsa-miR-486-5p hsa-miR-492 hsa-miR-494-3p hsa-miR-494-5p hsa-miR-505-3p hsa-miR-5090 hsa-miR-518c-3p
hsa-miR-519a-3p hsa-miR-519c-3p hsa-miR-519d-3p hsa-miR-520a-3p hsa-miR-520b-3p hsa-miR-520c-3p hsa-miR-520d-3p hsa-miR-520d-5p hsa-miR-520e-3p hsa-miR-524-5p hsa-miR-526b-3p hsa-miR-539-5p hsa-miR-543 hsa-miR-548ac hsa-miR-548ah-5p hsa-miR-548as-3p hsa-miR-548av-3p hsa-miR-548bb-3p hsa-miR-548c-3p hsa-miR-548d-3p hsa-miR-548h-3p hsa-miR-548l hsa-miR-548n hsa-miR-548z hsa-miR-552-5p
hsa-miR-5590-3p hsa-miR-562 hsa-miR-567 hsa-miR-5693 hsa-miR-5698 hsa-miR-5703 hsa-miR-5787 hsa-miR-603 hsa-miR-607 hsa-miR-6074 hsa-miR-6083 hsa-miR-620 hsa-miR-638 hsa-miR-641 hsa-miR-646 hsa-miR-6512-5p hsa-miR-652-5p hsa-miR-663a hsa-miR-670-5p hsa-miR-6735-5p hsa-miR-675-3p hsa-miR-676-5p hsa-miR-6769a-3p hsa-miR-6775-5p hsa-miR-6781-5p
hsa-miR-6784-5p hsa-miR-6785-5p hsa-miR-6787-5p hsa-miR-6794-5p hsa-miR-6805-5p hsa-miR-6816-5p hsa-miR-6825-5p hsa-miR-6826-5p hsa-miR-6833-5p hsa-miR-6835-3p hsa-miR-6842-3p hsa-miR-6870-5p hsa-miR-6879-5p hsa-miR-6883-5p hsa-miR-7111-5p hsa-miR-7159-5p hsa-miR-718 hsa-miR-744-3p hsa-miR-744-5p hsa-miR-7843-5p hsa-miR-7844-5p hsa-miR-7847-3p hsa-miR-7853-5p hsa-miR-7856-5p hsa-miR-8068
hsa-miR-8485 hsa-miR-889-5p hsa-miR-892c-3p hsa-miR-9-3p hsa-miR-9-5p hsa-miR-92a-1-5p hsa-miR-92a-3p hsa-miR-92b-3p hsa-miR-93-5p
